Organism: Drosophila melanogaster
Source: Alliance of Genome Resources disease annotations
Evidence codes: IEA electronic annotation

Associated genes (1):
- Ih (I[[h]] channel): implicated via orthology, IEA based on HCN1 (Hsa)

Disease: developmental and epileptic encephalopathy 24
A developmental and epileptic encephalopathy characterized by onset in infancy of refactory seizures, severely impaired global development, intellectual disability, and behavioral abnormalities that has material basis in heterozygous mutation in the HCN1 gene on chromosome 5p12.
Identifier: DOID:0080429
Synonyms: DEE24; early infantile epileptic encephalopathy 24; EIEE24
Parent terms: is a early infantile epileptic encephalopathy; is a autosomal dominant disease; is a developmental and epileptic encephalopathy
